microRNA set: UGAGUGU
Species: Homo sapiens
Database: miEAA, miRBase Seed family mature

microRNAs (2):
- hsa-miR-4658
- hsa-miR-6790-5p
